Organism: Homo sapiens
Source: miEAA, NPInter mature

microRNAs (4):
- hsa-miR-874-3p
- hsa-miR-296-3p
- hsa-miR-744-3p
- hsa-miR-491-3p

microRNA set: NONHSAG022408
